Organism: Mus musculus (genes given as human orthologs)
Source: Harmonizome dataset Allen Brain Atlas Adult Mouse Brain Tissue Gene Expression Profiles
Set type: tissue
Association: gene-tissue associations by differential expression of gene across tissues
Measurement: gene expression by in situ hybridization

High expression (271):
GTF2H4 VWDE RPGR SYCP1 FKBP10 OR52I2 MAP3K21 MEX3D IL9R THOC1 AMN TUBA1B DUSP12 GK CTRC CAVIN4 C4orf51 TMEM132C RGR PRMT7 CLPTM1L MRGPRF BLM RECQL IL5
GTSF1L BPIFB3 TSPO2 RNASE10 SLC22A2 OAZ3 ARHGAP29 MBOAT1 TXK GHDC THAP7 ABCA1 PMS1 CDK1 CAMSAP1 VPS50 PABPC4L TEDDM1 PLA2G1B SLCO1B3 VWCE GAL3ST4 STX2 NLRP4 SHD
TRMT13 NELL1 GBP6 HSF2BP ZBTB6 TRPA1 DNAJC3 C9orf152 PHEX NCAPG ELF2 IL38 LCA5L TRMT10B INTS4 KIRREL1 TMEM45B TOR1B TH C18ORF21 EIF3L LYPD8 RIBC1 UTP11 OR4K2
CGA TCF7L1 MEX3C OTOP3 SNAPC5 IRF6 RNASEH2B CLEC14A FAM76B IL12A HEPHL1 GFRA4 ITGAE ZYG11A KRT31 SURF6 CBLN2 SLC8B1 GRK6 STAG3 RUNDC3B CTLA4 RNASE12 SIN3A RNF19A
BRI3BP WDR38 TSGA13 GGPS1 KLHL25 CTPS1 IL7R SLC38A11 MEFV HNF4G ASPRV1 RAB38 LBR UBE3D ATM TMEM82 NSMCE2 BARX1 RHBDL2 KIZ SPATS1 WFDC1 NUP210L TMC5 TNNT1
BTBD6 ADGRF5 SACK1F ARFGAP2 ATP9A MYO15A PPIF PCDHGB3 TMEM170A KRT79 FILIP1L DEPDC1B SDHAF2 C21orf91 CNGA2 TBC1D22A LCP2 UGT1A1 TNF RC3H1 XRCC2 OSER1 B3GALT4 SFTPD CENATAC
DDX4 BICDL2 C1orf185 POU4F3 CSRP1 EHF G3BP2 TUBB2A TFF1 GUCY2C NUDT11 RAD54L2 WIPI1 LPO PLEC ZNF35 B3GNT4 APBB1IP SUGT1 REEP2 IFT57 PDCD1 NUP37 SLC10A6 GOLGA7
ACE2 CTSF LRFN3 CBX1 PQBP1 DSG4 PCSK4 MYNN UBE2I STPG4 ZNF420 SLC45A1 TDRD6 DNAH8 TKTL2 CCDC87 DDX24 RHOB AGO2 RLN3 SLC25A38 C2CD3 HOXC11 ACTL9 ZSCAN21
IRF2 ERCC6L2 DPY19L4 SPATA4 PGM5 PLXNB3 NFYC OR51B6 NUP85 CD300LG SAMD4A GJB3 TCF7L2 GFOD2 COL24A1 SHISA2 SPESP1 C6orf120 PHF12 SLC6A3 CFAP53 SRFBP1 WNT3A LSM11 SPNS3
APOA1 SEMA3F SERPINB4 VAC14 OVCA2 MICAL2 BEND7 TMEM26 GIP LYZL1 CD93 CBLN4 KRT16 TERF2IP LHFPL4 TTC21B SNAI3 ZFAT GALK2 ZNF416 TRIM47 BANF2 TGFBR1 RRAD PPIE
HAS2 VASH2 DESI1 POR CDC37 PCGF5 YBEY PTGES3L ARHGAP30 OLIG1 NCBP3 H2AJ PRDM6 CFAP221 MOV10 TRIM59 LIX1 DUOX1 FPR2 ANKRD16 ANKRD26

Low expression (341):
ZNF408, RGSL1, GLOD5, HOXB1, OR51I2, HOXD13, PIK3C2A, OR10A2, VRTN, CD84, SPMIP8, C2orf81, PDE6H, GEMIN5, P2RX2, DNAH6, SPMAP2L, PIGF, RB1CC1, SLC67A2, TAS2R38, PRSS38, B3GALT1, HSD17B14, PCLAF,
CDCA2, RGS18, OR1S1, RHOC, CXCR1, BOC, PSMD8, ZFC3H1, ANKRD60, SP8, THUMPD2, LIPH, OR56A4, WBP2NL, ALPG, C12orf60, CYP2C18, ELF3, ELOVL2, SRSF9, CFAP58, TIGD4, LEP, BMP3, CCDC178,
ALPK2, HYKK, CD300LF, C20orf173, RPL3L, FSIP1, CALR3, KCTD20, MRGPRX3, FILIP1, MORN5, BYSL, KLHL32, CKAP2L, RIPK2, MFRP, GATA6, CELA2A, QRICH1, PCDHGB1, LRRC43, TXLNG, DUSP2, NEK8, CCDC38,
ATL2, DTL, SERPINA5, RHBDD1, BIRC3, AOC3, HEBP2, OR1D2, ASTE1, SCGB3A2, EXOC5, SMOC2, ADRA2C, ENGASE, METTL4, B3GNT7, GIMAP4, FAM162B, DNASE1L1, MBD2, VEGFD, KRT71, ASB2, PRPSAP1, MNX1,
TM7SF2, PGR, RNF41, USP53, FOLR1, ZNF799, EHD2, GPR156, OR9Q1, KATNBL1, ADH1C, COX4I2, BRCC3, ALPK3, CCDC122, CEACAM19, SLC22A24, GALNT7, GRPEL2, SLC2A2, UTS2B, HSF2, EBPL, FSCN3, NOTCH4,
QRICH2, BOLA1, GRM6, CCDC185, MYCBP, HOXA6, ZNF652, NANOG, PILRB, GRM2, MARS2, SPINK8, MIER3, SCN3A, CRYBG2, UAP1L1, TNIP3, SNRNP35, FKBP11, TBX21, LRRC36, CETN3, BCLAF3, BBS10, SRL,
IGSF5, FARP1, GFRAL, C1orf115, THADA, ZNF865, OR4D6, ABHD14A, VEPH1, ATF1, SHLD1, TECTA, GREB1L, SLC24A4, MSH5, CCL3L3, PAK6, MRPL24, METTL18, PROK2, PCDHGB6, C22orf23, DDX3Y, DNAAF6, POU2F3,
CCDC73, PAX7, CA1, PLCB2, LRRC73, SURF4, GNAI3, BPIFA3, GJD4, OR13G1, MYL1, EPHX1, MIER2, TRAPPC3L, OAS2, TERF2, MAP3K19, ACRV1, TEX36, IFNE, SLC2A10, KRT75, MEOX1, AKR1B1, CATSPER3,
POLD4, APOH, CABYR, RANBP6, XKR9, KDM6A, ABHD2, SOX6, SHCBP1L, TMEM52, IL36B, STX12, SYCE1, QTRT1, SEC22A, KRT73, FCHO2, NAGK, C2orf80, C2orf68, TMEM121, SIT1, PHYKPL, EID2B, STAG2,
DIP2C, PJVK, SYNC, SDR42E1, GREM1, LGALS3, HSPG2, SDF2L1, BLOC1S3, FAM169A, ZNF503, PKD2L2, KCTD21, MORC2, KRT1, TAL2, ACADM, IL5RA, DDX11, CDC42BPG, ZFP2, KLF11, IL2RA, OR10Q1, VIPR2,
ADTRP, NHEJ1, GADD45B, COA4, FUT4, DOCK7, C12orf71, REG1A, LRCOL1, KLK14, MAGEB5, NUBP2, SPACA9, TRIP6, ROCK1, ZNF879, SLC35D1, SLC44A5, ACTL6A, TBX15, HEG1, RNF19B, NSUN6, CIDEB, KDM5D,
BAZ1A, PRMT6, EFHC1, TTK, GPX1, RHOF, TBC1D8B, CTXN2, DGKZ, LTC4S, ALDH16A1, CEP89, ASPM, PPEF1, IGSF6, SATB2, SPAG16, LAT2, BLOC1S1, SUSD4, MGAT2, XDH, CEP192, CABCOCO1, CHMP2B,
MIDN, OR6B1, ZNF628, ACTL7B, NFAM1, PRR16, TCOF1, ADAMTSL2, SCN9A, MAP9, DENND3, RNF144A, ZNF251, CDC73, DHX40, PTGER1, MYLK3, BSDC1, DNTTIP2, RCOR2, ONECUT2, FST, ODAD1, IFIT1, MEIG1,
ZBTB37, ZNF627, HUNK, ASB14, POLL, SLC35F6, LOC100130301, RNF186, NANOS2, SLC39A12, ZDHHC18, DPP3, MKKS, GP9, CEP55, PSEN2

Set: reticular formation of p2Lim
